Set: MP_ABNORMAL_PRIMARY_CILIUM_PHYSIOLOGY
Species: Mus musculus
Database: MSigDB 2026.2.Mm, Mammalian Phenotype Ontology
Description: any functional anomaly of a cilium found on many different cell types that is typically present in a single copy per cell; a primary cilium may have a variable array of axonemal microtubules and may or may not contain molecular motors
Exact source: MP:0013210

Members (17):
Invs Clxn Dnaaf11 Ift46 Bicc1 Noto Cimap3 Pierce2 Mks1 Dnah11 Cdk20 Kif3a Pkd1 Cfap45 Pierce1 Foxj1 Odad4
